Set: adma
Organism: Homo sapiens
Source: Harmonizome dataset GeneRIF Biological Term Annotations
Set type: biological term
Association: gene-biological term associations from literature-supported statements describing functions of genes
Measurement: association by literature curation

Genes (24):
- TNF (tumor necrosis factor)
- NFKB1 (nuclear factor kappa B subunit 1)
- DDAH2 (DDAH family member 2, ADMA-independent)
- SLC7A1 (solute carrier family 7 member 1)
- CRP (C-reactive protein)
- APOE (apolipoprotein E)
- SLC47A1 (solute carrier family 47 member 1)
- F3 (coagulation factor III, tissue factor)
- SERPINF1 (serpin family F member 1)
- PRMT1 (protein arginine methyltransferase 1)
- GIT2 (GIT ArfGAP 2)
- KCNN3 (potassium calcium-activated channel subfamily N member 3)
- VCAM1 (vascular cell adhesion molecule 1)
- SLC22A2 (solute carrier family 22 member 2)
- ADIPOQ (adiponectin, C1Q and collagen domain containing)
- PLAT (plasminogen activator, tissue type)
- ICAM1 (intercellular adhesion molecule 1)
- NOS3 (nitric oxide synthase 3)
- RLN2 (relaxin 2)
- EPO (erythropoietin)
- DDAH1 (dimethylarginine dimethylaminohydrolase 1)
- SERPINE1 (serpin family E member 1)
- AGXT2 (alanine--glyoxylate aminotransferase 2)
- APLN (apelin)
